protein insertion into ER membrane by stop-transfer membrane-anchor sequence
Caenorhabditis elegans, Gene Ontology annotations

A process of protein insertion into the endoplasmic reticulum (ER) membrane in which stop-transfer membrane-anchor sequences become an ER membrane spanning helix.

Identifier: GO:0045050
Synonyms: protein insertion into endoplasmic reticulum membrane by stop-transfer membrane-anchor sequence; protein insertion into ER membrane, stop-transfer membrane-anchor sequence mediated; protein-endoplasmic reticulum insertion by stop-transfer membrane-anchor sequence; protein-ER insertion by stop-transfer membrane-anchor sequence; stop-transfer membrane-anchor sequence mediated protein insertion into ER membrane
Parent terms: is a protein insertion into ER membrane
Aspect: biological process
Evidence codes: IBA biological aspect of ancestor

Genes annotated directly (3):
- emc-1 (ER membrane protein complex subunit 1;WD_REPEATS_REGION domain-containing protein): involved in, IBA
- F25H2.4 (MPN domain-containing protein): involved in, IBA
- Y43F8C.7 (ER membrane protein complex subunit 10): involved in, IBA
